Organism: Homo sapiens
Source: Enrichr library BioPlanet 2019
Set type: genes taking part in a curated pathway
Resource: https://tripod.nih.gov/bioplanet/

Genes (9):
PPARGC1A, NCOA2, MED1, EP300, NCOA1, PPARG, LPL, RXRA, CREBBP

Gene set: PPAR-gamma coactivator role in obesity and thermogenesis
